dextromethorphan
Homo sapiens, DSigDB

Evidence: approved drug, ChEMBL activity

Targets (1):
- CYP2D6 (cytochrome P450 family 2 subfamily D member 6 (gene/pseudogene)): Potency 2511.9 nM; AC50 2511.89 nM
